Set: CACNA2D2
Species: Homo sapiens
Database: Harmonizome dataset Pathway Commons Protein-Protein Interactions
Description: calcium channel, voltage-dependent, alpha 2/delta subunit 2. Calcium channels mediate the entry of calcium ions into the cell upon membrane polarization. This gene encodes the alpha-2/delta subunit of the voltage-dependent calcium channel complex. The complex consists of the main channel-forming subunit alpha-1, and auxiliary subunits alpha-2/delta, beta, and gamma. The auxiliary subunits function in the assembly and membrane localization of the complex, and modulate calcium currents and channel activation/inactivation kinetics. The subunit encoded by this gene undergoes post-translational cleavage to yield the extracellular alpha2 peptide and a membrane-anchored delta polypeptide. This subunit is a receptor for the antiepileptic drug, gabapentin. Mutations in this gene are associated with early infantile epileptic encephalopathy. Single nucleotide polymorphisms in this gene are correlated with increased sensitivity to opioid drugs. Alternative splicing results in multiple transcript variants encoding different isoforms. [provided by RefSeq, Mar 2014] (NCBI Entrez Gene Database, 9254)
Link: http://www.ncbi.nlm.nih.gov/gene/9254
Set type: interacting protein
Association: protein-protein associations from low-throughput or high-throughput protein-protein interaction data
Measurement: association by data aggregation

Genes (169):
CALD1 ABCC8 CPLX1 TTR MYL2 RASGRP1 UBC PLG TNNT3 CAMK2D CHMP4C HRG TSPOAP1 GNG10 RASGRP4 VAMP2 TF STXBP1 IGHA1 TBC1D19 FCN3 MYBPC2 DLG4 RASGRF2 DES
MYH11 SPEF2 SNAP25 NEFL TNNI2 QTRT2 VIM APOC1 KNG1 PRKCA KRT1 TIAM1 PPFIA4 PYGM PPP3R1 PYGL MYBPC1 CAMK2G PPP3CB TCAP GDF10 CAMK2A MYBPC3 SYT1 MYH8
PRKCZ PPFIA3 MASP1 ITGB5 CNGA1 FCN1 TNNT1 NFATC2 APCS HNF4A SERTAD3 MYL3 FGA NEB GRIN1 GRIN2A CLU TPM1 F8 MBL2 MYL6B GRIN2D SORBS3 RAB3A STX1A
RASGRF1 PRSS3 TGM4 TNNI1 GNG3 SPARC MYH6 CALM1 TNNT2 GNGT1 MASP2 TNNC1 ACTN2 GNGT2 PYGB NFATC3 KRT14 GPR39 MYL9 SERPIND1 TPM3 RIMS1 ALB F13A1 TLN1
AKAP9 IGLC1 PXN CASR PNMA1 GNB2 PRKCD FN1 TTN ITGA1 F10 TMOD1 CTR9 PARD3 ACTA2 VCL KCNJ11 CAMK2B GRIN2C UNC13B GNB1 ACTG2 GNG7 CKAP2 GNB5
UNC79 GNG13 NFATC1 MTREX PPFIA2 F9 GNG11 TNNC2 TPM2 GTPBP3 MYH3 KRT10 GNB3 SYT5 PPFIA1 FCN2 SLC17A7 MYL6 KRT9 SORBS1 GNG5 C1QBP MYL12B PRKCB GNG4
INS RASGRP2 DMD LMOD1 APOA1 GNB4 CNGB1 GNG2 ACTN3 TPM4 GRIN2B MYL4 PLA2G4A PPP3CA RHO GNG12 MYL1 TNNI3 GNG8
